Organism: Homo sapiens
Source: Enrichr library Rare Diseases AutoRIF Gene Lists
Set type: genes associated with a disease
Resource: https://amp.pharm.mssm.edu/geneshot/

Genes (19):
CA2, CFTR, DUOX1, DUOX2, NRGN, POLE, SECISBP2, SLC16A10, SLC16A2, SLC26A4, SLC7A8, SLCO1C1, TG, THRA, THRB, TPO, TRH, TSHR, UCP3

Gene set: Thyroid hormone plasma membrane transport defect
